Gene set: PMC2828273__F1
Species: Homo sapiens
Database: Harmonizome dataset PFOCR Pathway Figure Associations 2023
Description: Interconnections between p53 and IGF-1/AKT/mTOR pathways (Pathway Figure Optical Character Recognition, )
Study: PMC2828273
Link: https://pfocr.wikipathways.org/figures/PMC2828273__F1.html
Set type: pathway

Genes (7):
- IGF1 (insulin like growth factor 1)
- IGFBP3 (insulin like growth factor binding protein 3)
- MDM2 (MDM2 proto-oncogene)
- PDK1 (pyruvate dehydrogenase kinase 1)
- PDK2 (pyruvate dehydrogenase kinase 2)
- PTEN (phosphatase and tensin homolog)
- RHEB (Ras homolog, mTORC1 binding)
